Organism: Homo sapiens
Source: Harmonizome dataset GeneRIF Biological Term Annotations
Set type: biological term
Association: gene-biological term associations from literature-supported statements describing functions of genes
Measurement: association by literature curation

Genes (10):
SLCO2B1 PTGS2 GMNN CYP1A1 CYP1B1 SLCO1A2 HMOX1 APOB UGT1A9 SULT1A3

Set: flavonoid
